GO term: embryonic organ development
Species: Rattus norvegicus
Database: Gene Ontology annotations
Description: Development, taking place during the embryonic phase, of a tissue or tissues that work together to perform a specific function or functions. Development pertains to the process whose specific outcome is the progression of a structure over time, from its formation to the mature structure. Organs are commonly observed as visibly distinct structures, but may also exist as loosely associated clusters of cells that work together to perform a specific function or functions.
Identifier: GO:0048568
Synonyms: embryonic organogenesis
Parent terms: is a animal organ development; part of embryo development
Child terms with annotated genes: embryonic placenta development (127); notochord development (22); embryonic camera-type eye development (41); embryonic heart tube development (91); embryonic hemopoiesis (30); embryonic organ morphogenesis (334); embryonic digestive tract development (36); labyrinthine layer blood vessel development (26); embryonic lung development (3); embryonic liver development (6); embryonic brain development (31)
Aspect: biological process
Further genes annotated only to more specific terms: 510
Evidence codes: IBA biological aspect of ancestor; IEA electronic annotation; IEP expression pattern; ISO sequence orthology; ISS sequence or structural similarity

Genes annotated directly (19):
- Bmpr1a (bone morphogenetic protein receptor type 1A): acts upstream of or within, ISO | involved in, ISO
- Ddit3 (DNA-damage inducible transcript 3): involved in, IEP PMID:10419986
- Ercc1 (ERCC excision repair 1, endonuclease non-catalytic subunit): involved in, IEP PMID:11425516
- Ercc2 (ERCC excision repair 2, TFIIH core complex helicase subunit): involved in, IEP PMID:11425516
- Ercc3 (ERCC excision repair 3, TFIIH core complex helicase subunit): involved in, IEP PMID:11425516; IBA
- Hoxb7 (homeo box B7): involved in, IEA; ISO
- Hoxd4 (homeo box D4): involved in, IEA; ISO
- Mbd2 (methyl-CpG binding domain protein 2): involved in, IEP PMID:12672019
- Mbd3 (methyl-CpG binding domain protein 3): involved in, IEP PMID:12672019
- Pbx4 (PBX homeobox 4): involved in, IBA
- Pole (DNA polymerase epsilon, catalytic subunit): involved in, IEP PMID:11425516
- Rad23b (RAD23 nucleotide excision repair protein B): involved in, IEP PMID:11425516
- Rara (retinoic acid receptor, alpha): involved in, IEA
- Rarb (retinoic acid receptor, beta): involved in, IEA
- Rarg (retinoic acid receptor, gamma): involved in, IEA
- Tead4 (TEA domain transcription factor 4): involved in, IBA
- Thra (thyroid hormone receptor alpha): involved in, IEP PMID:17496154; IEA
- Thrb (thyroid hormone receptor beta): involved in, IEP PMID:17496154; IEA
- Utp25 (UTP25 small subunit processome component): involved in, ISS; IEA; ISO

Genes annotated directly: acts upstream of or within, ISO (30):
- Arid2 (AT-rich interaction domain 2)
- Epn1 (Epsin 1)
- Epn2 (epsin 2)
- Fgfr2 (fibroblast growth factor receptor 2)
- Gata3 (GATA binding protein 3)
- Grhl2 (grainyhead-like transcription factor 2)
- Hhex (hematopoietically expressed homeobox)
- Kdm6a (lysine demethylase 6A)
- Med12 (mediator complex subunit 12)
- Mrtfb (myocardin related transcription factor B)
- Palb2 (partner and localizer of BRCA2)
- Pbx1 (PBX homeobox 1)
- Ptch1 (patched 1)
- Rbbp6 (RB binding protein 6, ubiquitin ligase)
- Rdh10 (retinol dehydrogenase 10)
- Setd2 (SET domain containing 2, histone lysine methyltransferase)
- Shh (sonic hedgehog signaling molecule)
- Smo (smoothened, frizzled class receptor)
- Sox17 (SRY-box transcription factor 17)
- Sox2 (SRY-box transcription factor 2)
- Sp2 (Sp2 transcription factor)
- Syf2 (SYF2 pre-mRNA-splicing factor)
- Tnrc6c (trinucleotide repeat containing adaptor 6C)
- Tp53 (tumor protein p53)
- Uty (ubiquitously transcribed tetratricopeptide repeat containing, Y-linked)
- Wdpcp (WD repeat containing planar cell polarity effector)
- Wdr48 (WD repeat domain 48)
- Wnt7b (Wnt family member 7B)
- Zfp36l1 (zinc finger protein 36, C3H type-like 1)
- Zfpm2 (zinc finger protein, multitype 2)

Genes annotated directly: involved in, ISO (4):
Pdgfrb, Gdnf, Ctnnb1, Hsd17b7
